PMC2794539__F5
Homo sapiens, Harmonizome dataset PFOCR Pathway Figure Associations 2024

Gene Expression Signature of Invasive Potential in Metastatic Melanoma Cells (Pathway Figure Optical Character Recognition, )

Study: PMC2794539
Link: https://pfocr.wikipathways.org/figures/PMC2794539__F5.html
Set type: pathway
Association: protein-pathway associations extracted from figures in published literature
Measurement: association by literature curation

Genes (20):
- APOE (apolipoprotein E)
- CPNE1 (copine 1)
- CTSH (cathepsin H)
- DCT (dopachrome tautomerase)
- HRNR (hornerin)
- JUN (Jun proto-oncogene, AP-1 transcription factor subunit)
- LGALS3 (galectin 3)
- MAPK10 (mitogen-activated protein kinase 10)
- MITF (melanocyte inducing transcription factor)
- MLANA (melan-A)
- NGFR (nerve growth factor receptor)
- NRP2 (neuropilin 2)
- PLAUR (plasminogen activator, urokinase receptor)
- SERPINE1 (serpin family E member 1)
- SNCA (synuclein alpha)
- SORT1 (sortilin 1)
- TCF4 (transcription factor 4)
- TMC6 (transmembrane channel like 6)
- UNK (unk zinc finger)
- VCAN (versican)
